malathion
Homo sapiens, DSigDB

Evidence: text mining of abstracts

Genes named with it (22):
- AATF (apoptosis antagonizing transcription factor): PMID 21591532, 22163525, 23955707, 21111146, 21111146, 22099679
- ACHE (acetylcholinesterase (Yt blood group)): PMID 23007913, 21855146, 19444631, 25016118, 23832808, 23404830
- ALB (albumin): PMID 20454535, 21252042, 19941925, 20970391, 23819936
- AZIN1 (antizyme inhibitor 1): PMID 20448015, 24493372, 23578667, 20430851, 24148733, 20108203
- CROT (carnitine O-octanoyltransferase): PMID 21061277, 22805834, 24974112, 21404045, 23801110, 22325737
- CSF2 (colony stimulating factor 2): PMID 22305993, 21862814, 20581064, 24359643, 21920855, 22453044
- CYGB (cytoglobin): PMID 22383419, 22300555, 21717565, 22397726, 24267695, 23785039
- CYP2B6 (cytochrome P450 family 2 subfamily B member 6): PMID 24333466, 24843932, 21306631, 23785039, 20583201, 24589247
- CYREN (cell cycle regulator of NHEJ): PMID 20047810, 23429507, 24252608, 22081443, 23152828, 24956198
- DDT (D-dopachrome tautomerase): PMID 22164497, 22561626, 24000760, 23427658, 22129413, 23072164
- GPX1 (glutathione peroxidase 1): PMID 20194575, 23932509, 24480596, 20919798, 20629655, 21194722
- GSTK1 (glutathione S-transferase kappa 1): PMID 23589401, 22325737, 22397726, 22105666, 23507510
- INS (insulin): PMID 20219223, 22885474, 23174696, 24180244, 22281444, 23079857
- KCNJ13 (potassium inwardly rectifying channel subfamily J member 13): PMID 22007299, 23844047, 21549191, 23032491, 23623602
- MTR (5-methyltetrahydrofolate-homocysteine methyltransferase): PMID 22119648, 23074257, 23168917, 20309819, 23836876, 24317461
- PALLD (palladin, cytoskeletal associated protein): PMID 20649128, 19434694, 21163877, 20182084, 19918159, 21485385
- PLAT (plasminogen activator, tissue type): PMID 21397255, 24052793, 23317412, 22277525, 21921441, 22900825
- POTEF (POTE ankyrin domain family member F): PMID 23559268, 23565266, 20471940, 23546604, 23880313
- RHO (rhodopsin): PMID 20854618, 21556373, 20182209, 22802868, 22277506
- SLC7A1 (solute carrier family 7 member 1): PMID 23836428, 21185291, 23122842, 23666323, 23896224, 20194575
- TRAPPC9 (trafficking protein particle complex subunit 9): PMID 22465890, 23541358, 23451256, 22899460, 21410986
- TSPAN33 (tetraspanin 33): PMID 24781079, 24335541, 24148733, 24126468, 22277525
